Organism: Bos taurus
Source: Gene Ontology annotations
Aspect: biological process
Evidence codes: IEA electronic annotation; ISS sequence or structural similarity

Genes annotated directly (1):
- NAA10 (N-alpha-acetyltransferase 10, NatA catalytic subunit): involved in, IEA; ISS

GO term: negative regulation of maintenance of mitotic sister chromatid cohesion, centromeric
Any process that stops, prevents or reduces the frequency, rate or extent of maintenance of mitotic sister chromatid cohesion in the centromeric region.
Identifier: GO:2000719
Synonyms: negative regulation of maintenance of centromeric mitotic sister chromatin cohesion; negative regulation of maintenance of mitotic sister chromatin cohesion at centromere; negative regulation of maintenance of sister chromatin cohesion at centromere at mitosis
Parent terms: is a negative regulation of maintenance of mitotic sister chromatid cohesion; is a regulation of maintenance of mitotic sister chromatid cohesion, centromeric
Regulates: negatively regulates maintenance of mitotic sister chromatid cohesion, centromeric
